Transcription factor: SP100 (SP100 nuclear body protein)
Species: Homo sapiens
Database: ChEA3 tissue library, liver
Content: genes co-expressed with the factor in samples of this tissue

Co-expressed genes (300):
TRIM22, SP110, GIMAP4, SLFN12L, CREBRF, CARINH, CLEC2B, DOCK10, ANKRD44, SAMD9L, GVINP1, ETS1, PARP8, TLR1, GBP4, TMX4, SMAP2, ITK, LRRFIP1, RBL2, PHF11, RCSD1, LYST, ARAP2, GIMAP1,
PLCL2, GSAP, SP140L, CYTIP, GIMAP7, XAF1, CYLD, SCML4, PATL2, CLEC2D, ARHGAP25, PTPN4, IKZF3, LPXN, GIMAP6, SLA, GIMAP5, SMARCA2, GBP5, GIMAP8, SLAMF6, EIF4E3, HCLS1, MAT2B, PSMB8,
ARHGAP15, TRIM4, APOBEC3G, TRAT1, CD2, DIAPH2, FYN, RNF125, CASP8, TRAF3IP3, CCDC91, SAMHD1, PTPRC, CD38, YPEL1, MAP4K1, FCMR, CD53, IRF2, RASA2, KLRD1, MR1, GIMAP2, IL16, LCP2,
RP11-693N9.2, DDX60L, IL10RA, HLA-F, PRKCH, LAX1, THEMIS2, SLFN5, KIR2DL4, ITSN2, RCBTB2, IFIH1, NR3C1, RASGRP1, MDFIC, CASP1, PARP14, ZBP1, RASSF5, LY9, PTPN22, KLRC4-KLRK1, APOL6, SASH3, SYTL3,
IRF8, ABI3, ALPK1, JAK1, CD6, C1orf162, TLR3, IRF1, SAMD9, TRBC1, SKAP1, IKZF1, IFI44, ITGAL, RP11-705C15.2, ARHGAP30, TMIGD2, DDX60, HLA-E, GFOD1, RHOH, DENND1B, ST8SIA4, RBM43, CD96,
CYB5R4, CYRIA, CMC1, SYK, TUT7, NFIA, DENND2D, RIGI, DOCK2, LPAR6, RAC2, ACAP1, TMEM131L, AOAH, GPR171, NLRC3, PARVG, N4BP2L2, PLSCR1, RUNX3, CLNK, TIGIT, NR1D2, ARID5A, TET2,
SEPTIN1, C1orf21, AC013264.1, IFITM1, ARID4A, XRN1, MBP, TMC8, IFI44L, RPL21P123, KLRK1, BTN3A1, TBC1D10C, GPR65, TRGJP2, FCRL3, SIDT1, HSH2D, TRBJ2-1, FCHSD2, RESF1, IRAK4, ZNF37A, PIK3IP1, PLAAT4,
CTSS, EVI2B, RTP4, PSMB9, LAT2, ZDHHC20P1, PITPNC1, TRGC2, SIGLEC7, NLRP1, RASAL3, STK10, KLRB1, ALOX5AP, KLRC4, USP4, TOMM20P2, OAS2, DUSP1, PPP2R5C, NMI, MAP3K2, STK17B, TRIM38, TRBJ2-2,
KLRG1, ANKAR, SH2D1B, HCFC2, KLRF1, IL12RB2, KIR3DP1, CXCR4, ABCA6, SYNE1, GBP1, DOCK8, NCOA1, GNGT2, FLI1, TRGV10, CCL3, PARP9, PTGDR, RP11-167N4.4, PVRIG, LCK, TYROBP, PIK3R5, SIRPG,
UBE2L6, IFIT5, GZMOP, IL18R1, E2F3P1, ATXN7, LSP1, TRBC2, ZNF800, PTPRCAP, NCKAP1L, UBASH3A, RP11-95M15.2, LYN, IPCEF1, TNFSF8, TBC1D32, PPM1K, TAPBP, TRGV7, ANKRD12, NCR1, TXK, SH2D2A, USP8,
RP11-1094M14.7, BRD10, CARF, IL12RB1, S1PR1, GBP3, TRAF5, NLRC5, EOMES, BTN3A3, RP11-1094M14.8, ARID4B, CFLAR, GCC2, TRGV9, NFIB, RP11-23J18.1, DTHD1, TAP1, CFAP69, YWHAQP6, GPR155, CLN5, AKAP13, EMB,
STING1, TRIM69, ARHGAP9, TRBJ1-1, TRBJ1-4, GNG2, ZNF280D, PURA, ADA2, SYNRG, CYP20A1, TRBJ2-4, CD300A, UBA7, SNX20, RP11-402J7.2, CXCR6, RORA, NCR3, KLRC1, VAMP4, MPHOSPH8, APOBEC3F, SESN1, TRGC1
